Organism: Bos taurus
Source: Gene Ontology annotations
Aspect: molecular function
Evidence codes: IBA biological aspect of ancestor; IEA electronic annotation; ISS sequence or structural similarity

Genes annotated directly (1):
- GSS: enables, IEA; IBA; ISS

GO term: glutathione synthase activity
Catalysis of the reaction: L-gamma-glutamyl-L-cysteine + ATP + glycine = ADP + glutathione + 2 H+ + phosphate.
Identifier: GO:0004363
Parent terms: is a acid-amino acid ligase activity; is a non-ribosomal peptide synthetase activity
